Organism: Homo sapiens
Source: Harmonizome dataset ENCODE Transcription Factor Binding Site Profiles
Set type: transcription factor binding site profile
Association: gene-transcription factor binding site profile associations by binding of transcription factor near transcription start site of gene in cell line
Measurement: transcription factor DNA-binding by ChIP-seq

Genes (2379):
NUAK2, ZNF165, UGT1A6, EMSY, DNAJC5B, PTGR1, LOC100128361, H2BC4, CLMB, C19orf73, SRGAP1, EXOSC6, NRCAM, IGSF9, NR2F2, PTK6, H2AC6, LXN, NCEH1, ETF1, BHLHE40, RGS5, HTR5A, MRPS23, PRR15L,
DNAJC22, TRA2B, LOC148709, DIMT1, PTPN6, OSBPL2, MIR3150B, STARD4, CCNC, RBM14-RBM4, RNF166, SNORD2, POLE, MATCAP1, MRPS31, ANKRD13B, FAM201A, KLC1, PPP1R9B, RPL18, ISG20, MAST4, SLC25A19, TUBA1B, BPIFA4P,
SOX4, TSEN15, FSTL5, NUF2, NHLRC3, NAB1, GALK2, IGFL4, BMPR2, SLC39A1, POLE3, OVOL1, CCDC83, MAP2, ETS2, GAS2L1, HAGH, KLF10, NRIP1, RANBP1, FAM24A, LINC01588, GRB2, TEAD1, DDX59,
CTU2, ANTXR1, ANKRD13D, PLCB1, TEDC1, PDGFA, HPD, DNAJC27-AS1, CENPW, UTP3, CYB561D1, LINS1, BRD8, FOXO3, PIGB, LOC643770, MAP3K12, SNORD50A, TUT1, PSMB6, SKIL, FASTKD1, SGSM2, SNRPC, ORAI1,
VEZF1, MIR24-2, DKK1, ABCD4, TK1, DNAJC25-GNG10, PDZK1, PTPRN, SNORA17A, RANBP2, MED18, C5orf15, IFT56, SCAI, SLC71A1, TSLIG2, TBC1D23, FUCA1, GSTP1, TIPARP, PLOD2, PTH1R, B3GNT3, ZNF687, ZNF281,
KLHDC4, PYM1, SEC23A, DRG2, AFG2B, LAMC1, TGFB2, TMEM167B, KCNJ13, MRPS16, NFE2L2, DGCR2, ZCCHC4, BARHL1, SERPINE1, HNRNPH3, MRPL28, MGP, TMTC2, USF2, FSAF1, MBD2, LGALS8, EIF5B, SIX4,
ADGRG6, E2F7, H2AC21, MICOS10-NBL1, BBS4, GOT2, ORAI3, CAND1, ACBD7, CDC25B, ENO1, SLC33A2, RIOK1, RMRP, ZNF778, MIR4648, C2orf42, KRIT1, ZNF546, SMG8, MIR3656, S100A12, UTP15, TFB2M, SEC13,
MASTL, CAPRIN1, MLLT11, ESYT2, BBS5, XPC, MRPL1, TSR1, ADAMTS9, LAMA5, RMND1, LACTB2, H2BC21, MIR4472-2, SQLE, NSG2, RMDN1, NSA2, IMP3, ADAMTS17, UBALD1, ACADVL, SRSF11, TBCC, N4BP3,
LSM14A, TRADD, EPHA3, TMEM219, IRF9, ASB6, MKI67, TRAF2, C18ORF21, ST8SIA1, H2AZ1, SMARCA5, UGDH, DOP1B, PRECSIT, AFMID, TPD52L2, NUP54, ST3GAL3, LAPTM4A, CDC16, LMX1B, TRIB1, DHX37, GLCCI1,
ITPKC, TEF, APMAP, CRNDE, IPMK, AP5M1, MGAT1, UBA2, SLC37A4, S100A1, PSMC2, SOX12, MOB1A, XKR7, GDPGP1, ABCB6, ADARB1, CCDC25, FZR1, TTC1, WWC1, SEC62, BORCS7-ASMT, DDX55, SPAST,
EEF1D, IPO4, TMBIM4, AHI1, MIR21, NEUROD4, SCARNA27, FMO5, POLR3GL, CCDC142, DKFZP434J0226, FAF1, PPP2R5E, SELENBP1, ALAD, TPBG, KRT3, SEC11A, GLIPR1L1, RBM47, EDEM1, ATP5MJ, FAM117B, SNORD104, EXOC5,
ZSCAN25, CHD6, MAP2K3, SMC4, U2AF2, COQ6, SLC25A28, ASAH1, RNF185, PRLR, SUOX, KNOP1, DNAAF2, MIR4784, PRSS22, BRIX1, TUBB6, TMBIM6, TMPRSS2, CEP15, AP3S2, C5AR2, LOC374443, EIF4B, DNAJC5,
NUP35, CUEDC1, NBAS, MCEE, NR1H2, B4GALNT2, BBS9, CLDN4, UBR5, CTDSP1, IGFLR1, FKBP2, CREB1, NECTIN4, ATF2, EMB, RAET1L, DCPH1, LSG1, CUEDC2, POC5, PKP4, PDS5A, ABHD14B, SEPTIN9,
EEF2K, GFI1B, MIR4729, PDCD6, STX10, PANK1, TFAP2C, ABHD17B, GTF3C3, ZCWPW1, KIAA0040, SLC16A6, SBSPON, CTNS, DCLRE1B, TMEM79, CEP170, ZBTB25, NCOR1, SMC3, AANAT, ZMYND8, HIVEP2, DTWD1, PTPN1,
H1-2, CEACAM22P, CELSR3, IRF2BP2, TPRKB, EMP2, MED11, MIR3613, MIR378D2, CLEC16A, GPR39, HACD1, ZNF579, RSF1, TRMT10C, BLM, JUNB, MRPS11, C9orf43, NBEAL1, SFI1, PRR11, VPS37D, PLCXD2, FAHD1,
GATA6, MMP16, CIP2A, RXRA, AEN, INTS12, GPR87, CCDC88C, WDR12, ZBTB4, ASB13, ARFIP1, VASP, DRAP1, WASHC5, FBXW2, CLTA, BCL2L13, PPP1R3D, PLK3, FBXL8, ZNF853, ZNF461, CISD1, APBB3,
SLC25A53, SERINC5, LARP4, PUS10, GJA10, VCPKMT, MUS81, CAP1, GIN1, NME1, PPP1R13L, PPP4R3A, HNRNPH1, IREB2, MIR4658, KYAT1, SF3A3, LRP10, TRIM33, FAABTP, RNF130, NPAS4, CYP4F3, WDHD1, MCM3AP,
MYO6, MYNN, LOC339807, SNORA17B, GABPB1, LOC100129917, SLC44A1, TNFRSF18, MTERF1, SNTG1, METTL3, MARCHF3, ZHX2, DPF1, SEMA4B, OSGEPL1, SRPK2, EIPR1, AHI1-DT, METTL1, MIR563, HYOU1, MAN2A2, PPM1H, EFR3B,
SMC6, ZBTB42, DSTYK, UCHL5, RHBDF1, SNORD77, HCFC2, TNFRSF12A, LSM3, ARID4B, RRP12, TTC5, SLC38A6, RPRD2, DARS2, VMA12, TOP1, SUPV3L1, WDPCP, INTS5, ZBTB20, NAA20, LNP1, CDKN2D, SPHK2,
UMODL1-AS1, RIOX1, VAX2, ITGB2, TTLL5, HCN3, UBR2, ECE2, CRKL, TRIM13, PSMD3, EPS8L2, AP1G1, TRIP4, USP2, GPHN, TRIM7, CALM1, PWP2, RDH16, COX7A2L, EPG5, ATL2, NEK8, FREM2,
PWWP2A, H4C4, ATP5MK, TOP3B, SNAI1, PSMD9, HEATR1, SSBP1, APOLD1, MIR326, SHQ1, NIPBL, ODC1, STX16-NPEPL1, MIR365A, SPCS2, PTRH2, AKR1A1, FAM161B, CRCP, CLIC4, SEPHS2, C1orf56, SNHG7, PPP1R15B,
SEMA4C, PRKAB1, DEGS1, ZFAT, TXNIP, SNAPC2, TIGD4, NUCKS1, POLR1G, PBLD, LMBR1, FLJ42351, ZHX1-C8orf76, LINC02875, SLC60A2, CRIP2, RGS9, CAST, COX20, TUT7, CYP51A1, UTP6, RNF139, CDC42BPA, LYPD6,
SIKE1, LINC01555, GAS5, SRFBP1, LRRC58, ZNF410, SAMD4A, NDUFC2-KCTD14, ANAPC2, RSRC1, PEX16, SSNA1, FAAP20, GNPNAT1, MBD6, PER2, SMG5, ACKR3, NSMCE2, DLG4, MAP3K7, MOB3C, TNS1, SGCA, ADPRM,
AP4S1, SDAD1, TMEM192, PRKCE, WDR89, OTUB1, RPL26, B3GALNT2, TFAP4, WDR74, SLC25A48, ZNF467, ZEB1-AS1, MTFR1L, CUTC, ZC3H15, KTN1-AS1, SNORD74, HNRNPH2, RAP2B, CBX4, ANKRD18A, KCNK12, SYTL5, VPS72,
SMIM5, STK10, SMURF2, AUP1, MRPL21, ANO6, CCNF, POLR3C, MRPL35, ZBTB37, GOLGA8B, NEO1, TXNDC17, MIR23AHG, PRELID1, MTMR14, MAPK1IP1L, AURKA, MYLK, CEACAM5, AP5S1, IER2, HIKESHI, TCEAL1, AGR2,
ENO3, NFKBIA, PML, GARS1, RBM34, ZNF620, SULF2, ELAPOR1, TGFBR2, TRIL, GDF15, RAB24, RIGI, PPP1R3C, H4C5, ELP2, G6PC3, PRELID2, RRM2B, PA2G4P4, MAL2, AHNAK2, PLA2G4B, SH2B2, SCGB1D2,
BACC1, CARF, CREM, CEP95, LEMD3, ARL6, ADAR, GDE1, COA1, MIR4479, NFATC4, ULK3, SMG7, PDCD11, AMOTL2, ERBB3, FANCI, KLLN, MIR4761, AFAP1, MATR3, PAXBP1-AS1, HSPA1L, FKBP9, ERBIN,
DLG2, UCKL1, LINC00479, RAB23, DPAGT1, MICU1, C2orf69, GYS1, NAB2, VPS50, METTL17, POLR1B, BAZ1A, PLEC, CEP170B, RHOD, ISY1-RAB43, MRPL41, PMPCB, ZC3HC1, POLR3G, SEC23B, NEK2, MACROD1, ACTR2,
LOC100507501, MED12L, RFC3, MAPK6, NCCRP1, ZNF750, MIR203A, MSI2, SLC12A5, TAFA2, LOC100288748, VPS35L, MECOM, NUP160, E2F3, MYBL1, ITGB4, PA2G4, PCLO, PLS1, MDC1, LRFN4, SH3BP2, LMCD1, PHLDA1,
LOC100128164, UFSP1, TOR1AIP1, GGCX, OTUD6B, CPEB3, GSE1, AAMDC, NDUFV1, NMBR, GRHL2, KDM5B, LOC90246, NEMF, INPP4B, ESRP2, TBX3, ANKRD37, RNF223, C1orf174, B4GALT1, ABRACL, CALR, MYO9A, KCNB1,
ACSS1, ZNF777, POP7, JUN, GMPR, ECI1, PLXNA3, PRPF19, NUDCD1, TMEM245, TRAPPC1, GMEB2, HTRA2, PAK1IP1, FKBP7, CYB5A, BPTF, LOC100130987, PRRT2, RNASEL, METTL23, ESF1, HUS1, ATOSA, TAF6,
PXMP2, PFDN5, ZNF76, IRF2BPL, SLC52A3, GSTO1, TRAF4, STX8, ARG2, DMTF1, MARCHF10, GABRG2, IKBKG, EGR1, FAM111A, PRSS27, CD209, GABPB1-IT1, DNAAF4-CCPG1, MIR141, KCNK6, BCL9L, SLC24A3, MARCHF11, KCTD18,
SLCO4C1, SIX2, VPS11, FAM227B, COMMD7, SNHG5, HSPA9, NUDT16L2P, TEAD4, INF2, MTSS1, WBP4, FERMT2, CDHR1, LNX1, LRATD2, SPHK1, BASP1, APAF1, PIAS3, HDGF, EXOSC10, ALDOA, LRRC47, MRM2,
ZNF346, MARCHF4, RUSF1, GNS, ANLN, BPNT1, DCAF4, MCAM, NQO2, IGHMBP2, PLEKHF2, ZNF639, HAT1, NAPEPLD, PP14571, FAM3C, MIR149, TFE3, SNORA44, SPINT2, TOP6BL, MIR3150A, TMEM168, FAM133B, AMIGO2,
ADAM8, RPS25, DEPTOR, IFT80, LOC100132111, XRRA1, ABHD10, LOC100288842, TRMT1, SNRPG, ADIPOQ, MITD1, VCPIP1, RCOR1, GOLGA4, TNS2, NR4A2, AP4E1, PLSCR3, SLIRP, TJP1, ARHGDIA, REPIN1, FANCF, ZNF33B,
C6orf52, PPM1K, TSG101, CDC73, SPSB2, KAT2B, SMG7-AS1, CHCHD4, PNRC1, DDX19B, PPM1J, YBEY, IGSF3, HMGN4, COPS5, SLC49A4, MIR759, POLG, MIDEAS, KRT18, ALG3, EDN3, SYT8, NOXA1, MLYCD,
CD8A, SDR42E1, MUC20, PC, TRIP11, DARS1, ATP6V0D1, DBI, RNF114, EVPLL, ZNF575, SLC39A13, PIERCE1, TMEM126B, LNPEP, CGGBP1, USPL1, RBL1, TIGD5, KCNK1, GPER1, TOMM70, ADGRF2P, MIR4669, ZNF292,
MIR4257, CFAP90, MED4, SH3GLB2, SERPINB6, WDR31, DSP, CFAP74, TRIM47, BOD1L1, DHODH, FKBP4, PLXNB2, MFAP1, SNX24, MED13, MZT2A, BTG1, SLC6A5, NAF1, URM1, RNF115, KRTAP3-1, TPD52L1, MIR153-1,
RASGRP1, DOK7, CPNE9, CRYBG2, CCDC9B, CTDSP2, LUC7L2, TRAPPC14, EIF1AD, EPN3, DUSP6, GLG1, ENY2, SNORD75, TMEM131L, ANXA9, PSMA5, CSPP1, TNS3, NABP1, TTC14, PDSS2, MYC, SHTN1, SRBD1,
NXPH3, VDAC2, TDRD5, LOC100130264, HARS2, CYP46A1, NOL8, PGM2L1, VAPB, PRKRIP1, GOLGA5, PADI3, NEAT1, CYP2R1, VWC2L, FRS2, DIDO1, THOC5, ARL4A, ABCB10, BSG, ATG5, SLEAR, FOXA1, TIMM10,
SLC10A7, SRGAP3, CRBN, ZFYVE26, SPRY4, CRABP2, POLR3B, LLGL2, VMA22, PAN3, EPCIP-AS1, CCDC6, ARL6IP1, POLR3F, H2AC25, SGO1, C1orf21, ANKRD40, PEX13, AZIN1, UTP14A, PPP6R1, CCNE2, SNORA11B, PAPOLA,
ZFYVE16, VMP1, BCL3, TFIP11, ZHX1, RNF40, ETFA, SECISBP2L, WDR73, EBAG9, POLR2D, USP12, NUMA1, FAHD2A, GLI4, AP1S3, CCDC148, ATOX1, SIGLEC5, ZNF77, GLA, CSTF1, THEM4, RECQL5, KCND3,
CCNP, WIPI1, UNC13D, PPM1B, TBP, MIR3678, DIAPH3, ZNF114, RGL1, BRF1, ID4, PFN1, KIT, PCF11, MIR4708, SNORA71D, GPR158, WWTR1-AS1, FZD1, NAA38, ESS2, PHLDA3, MARCHF5, RPSA, AJUBA,
BCL2L2-PABPN1, UFL1, KCTD3, DBF4B, TPI1P2, C8orf44, LOC100289361, IKZF2, ABCA12, LMNB1, TTC4, SEMA3E, IL27, ARMC10, ZC3H6, CA2, GATA3, MORC4, MKRN2, CCDC85B, LOC100288181, MAP1LC3B2, CEP83, EEIG2, TNFSF15,
SOCS4, ACP6, MIR1538, LZTS2, FFAR2, ZBTB34, SLC33A1, POLR2A, CTDSPL2, PSD, ACHE, RIPK4, GID8, YPEL2, PJA2, PITPNC1, PRUNE2, SNX1, BACE1, SYT11, NUP107, LINC00111, ZER1, PHF21A, CAMK2G,
INTS13, UBXN7, JMJD6, ZBTB40, RPS27L, CYB5R4, SYNJ1, PKM, KIF20A, CHEK1, BORCS7, RHOBTB3, TRAF5, PDE8A, RIF1, REV3L, ELK4, MIR200C, SENP1, GEN1, NME1-NME2, CSRNP2, HBP1, AEBP2, ERLN,
NHSL1, CSTPP1, MCM10, RAD1, PRKAB2, DCAF13, MIR211, MIR4521, DNAJC25, LRRC8A, LRP12, RNF144B, EPHB4, NFE2L1, YIF1A, RMDN3, RCCD1, PSMB1, TTLL4, USP16, GRHL1, DLL4, NME2, SLC35A5, CYP20A1,
GSS, NIF3L1, PTGES3, SSR4P1, TBC1D2B, CEP120, RAB11A, DSCR4, RAB17, MISP, GFM2, ENO1-AS1, SRI, HES1, EHD1, HYKK, TRMT5, INTS8, PPP1R35, RNF44, USP42, RCSD1, H2AC20, HINT1, TMEM184C,
NOLC1, TJP2, KAT8, LOC113230, GPRC5B, STUM, KPNB1, AFG2A, CENPK, KLF6, FRMD3, ZNF444, NKAIN2, TARS1, DPP8, SNX18, CASP8, GPN3, ASB7, VPS45, NT5DC3, FBXO34, NEIL1, MARCHF7, CFAP45,
LOC647323, SLC13A2, ZSCAN21, FRA10AC1, BNC1, FA2H, FSD1L, MTIF2, FAM216A, FIG4, RGL2, CIDECP1, CBLB, SREBF2, CFAP69, LRRC49, MYL12B, NQO1, CCNA2, IQGAP1, ZFPM1, LINC00309, ZCCHC3, TIPARP-AS1, TARBP2,
BCKDHB, IL20, ARB2A, GOLGA7B, XXYLT1, BLOC1S6, MRTFB, HECTD1, TUFT1, AXDND1, TMEM177, KDM1A, SUGT1P3, EIF2B5, LINC01547, SMARCD2, WWP1, MEX3B, RRP15, LOC100289230, VPS33A, LATS1, VIPR1, PKP3, TSEN54,
MBLAC2, CNTROB, LRRC40, KCNG3, DYSF, PRCP, TSLIG3A, TADA1, MIR4515, LOC153684, PREX1, FKBP3, FAM151B, GTPBP10, SNRPE, SETD5, CTNNB1, PARPBP, PLEKHD1, MRPS2, TBX2, SYCP2, MIR27A, AHCTF1, SPATA7,
EFNA1, DDX18, FMN1, SPAG9, PSMA3, STMN3, LRRC1, MRPL48, LOC100506497, ADRM1, CDK1, UBL4A, BMF, SHB, ALKBH1, CBLL1, PPWD1, SCAND1, NUDT1, ZDHHC17, TACO1, THAP10, GM2A, CAPS2, EPS8,
BCL2L12, TTC27, GCLM, TCAF1, SBK2, ATF6, MIR933, SNHG12, SKOR1, GPRC5C, UQCC4, UBL7, LEO1, SGPP1, MIR3936HG, HNRNPD, MIR3193, DCUN1D3, CNPY4, AP4M1, POLD3, CNKSR3, CFAP52, LOC284080, SLC45A4,
DZANK1, FNTB, SLC7A11, SDCCAG8, CCPG1, TRMT2A, HSPBAP1, MIR3189, LINC00112, RNF187, MIR1908, GTF2A1, APRT, SNAP25, GGPS1, FANCD2, CEP350, U2SURP, SIX5, D2HGDH, RNF8, MRPL44, PCGF2, ITGAV, TP53,
ARHGEF17, SNORA16A, PTPN4, ATIC, ATR, CCT5, RNF43, CIPC, LINGO1, TOX4, KMO, OTX1, PHB2, CCND1, SLC35A4, PTPRQ, ANKRD42, WDR5B, EID2, KCNJ11, GRB7, HNRNPA1L2, ZNF783, TAF13, NSUN5,
OSBPL10, LRRC59, CCDC107, SVOP, IAH1, MMP25, RARG, TMCO6, RAD51D, PSMG1, PIK3R1, IDH1, CHD1L, DZIP3, SPMIP3, KMT5A, BCAS4, LSMEM1, C3orf38, AGO2, CLPX, MATCAP2, CTC1, MAZ, ATP6V1C1,
NTAQ1, CERCAM, ATP5F1E, GUCA2A, RAPGEF6, PPM1D, ARK2N, TRIM56, CDC42SE1, MIR635, CYB5D1, PIGL, LY6D, L3HYPDH, ERG28, SNAPC5, NUP133, TPH2, M6PR, ANKRA2, ATAD2, SALL4, GTF3C2, TRAPPC12, TUFM,
MRPS10, LOC150776, CDC37L1, RBBP5, LONRF2, MNAT1, PLK1, LINC01465, SCARNA6, RPS15, LOC100130880, HES7, ADGRF4, LIN52, IST1, MIR4505, LPIN3, RPS13, MB, PLEKHA3, TDRD7, TPK1, MIR4530, PAXBP1, ECD,
TDRKH, MIR4492, CPLX2, GPD1L, COQ2, TGOLN2, RAE1, IMP4, EXOC2, ZNF669, ZEB1, BANF1, ARNT, BTG2, PCDH1, AHCY, RNF224, RPL30, IFT46, PEX12, VPS36, CD58, TBL1X, TSLIG3B, GCDH,
SCRN2, DCAF11, SLC30A6, POM121, RPS19, AGXT, NOL4, IFRD1, POLQ, POT1, ANXA5, PALM2AKAP2, ANXA2R, XKR9, TSSK6, GMPPA, CCDC71L, SERPINI1, GEMIN5, MIR7-3, OPA1, IER3, SEC22B, EHD3, VCL,
VPS9D1, NCBP3, TRAF3IP2, AP1M1, NEBL, MAPK14, ZGRF1, DCTPP1, BRI3BP, OGG1, FAT2, MIR3651, PNPLA7, SLITRK6, MYH7B, C9orf85, CENPL, NRAS, KCNK15, DNAJC7, UBE2O, RALGPS1, ZKSCAN5, NACC1, COPS2,
SIRT5, MIR3190, SNORA6, INTS4, PNN, ZBTB1, CD14, CPPED1, ARHGAP10, RPPH1, SLC12A9, VAMP5, MFAP4, RMP64, LINC00862, TRAPPC4, ERLIN1, RNF13, TOB1, HEBP2, NDUFAF5, RC3H2, SEC24B, TMTC3, TMPRSS4,
SNORD35B, CFAP119, FAM50B, PARP2, CASKIN2, ZNF775, UCP2, TEX2, MIR324, SLC29A2, PPARGC1B, MEMO1, ANKRD46, HELZ, LOC652276, PHF2, ERI2, NAGPA, ESRP1, S100A11, FANCM, PET117, MIR23A, PAN2, MIR4698,
PTPRE, MCM7, SF3B6, FMO9P, TMEM9, COBLL1, STAM2, TIMM44, CNNM1, CPNE4, PEX11A, RNU4ATAC, SEPTIN12, MAP3K3, STRADA, STK3, MIR3928, DECR1, USP8, SCO1, GBE1, CCNB1, RAB2B, LPAR2, FAAP100,
ZC3H18, BNIP1, ALDH7A1, DCAF5, MRPL9, CIAO2A, IFT38, GDAP1, TEX9, FAM43A, SMAD3, C2orf76, TRIM45, MRPL16, MYADM, PSMD2, S100A10, ESYT3, SLAIN2, DSCR8, SNX4, LIPT2, FAM131A, ME2, BARD1,
WRNIP1, SVIP, ADAM22, NOC3L, OLMALINC, IVNS1ABP, FGFBP3, MYB, ASF1A, CEP135, RMND5B, CWF19L1, C2orf15, GNAI3, CERS4, SKA2, THAP7, PHC1, MINDY2, METTL25, S100A2, NXT1, LDAH, TROAP, ZNF227,
ABHD14A-ACY1, LDLRAD1, IBTK, CEP290, ZNF354C, CNOT8, IER5, NME4, EMC3, PPP2R3C, ZNF706, RPS14, JADE2, CYREN, GOT1, PALS1, CLN3, YME1L1, ANAPC5, BATF, C1orf52, CMYA5, SLC37A3, ENOPH1, MIR4434,
TSPEAR, SNORD18A, NDUFAF6, EMG1, NAALADL2, CAPN8, TBC1D30, KCNT1, WWOX, TRIM41, RCC2, FADS1, WDR20, DHFR2, MCIDAS, ZWILCH, ATP7A, SCAF11, TPGS1, WDR24, NDUFAB1, PFKP, NKIRAS2, EPHA4, MRPL46,
RDH5, HDAC7, ZNF764, PPIL3, CAGE1, VTRNA1-1, OGT, EPCAM, MTERF4, BEND6, CCDC159, PIP5K1A, ZFP64, TANK, ATG3, CITED2, NVL, SNORA50C, SSBP2, RBM4, CPAP, DNAJC19, ARFGAP2, IKBIP, HMGB1,
TMEM268, ZNF276, ATXN3, THAP7-AS1, ARF6, SDC2, RO60, RNF141, TRAF3IP2-AS1, BTBD1, SACK1A, CCNK, SLC2A4RG, TYSND1, ZNF25, RABEP2, CIB3, ZNF337, ATF7IP, AFTPH, EXD3, UBE2D2, PLEKHA8P1, CIB1, GTPBP3,
FBXO32, DDX5, LCMT2, SLC23A1, POLDIP2, MIR589, DUSP2, PPIH, FOXP4, LINC01550, EPB41L4B, SLC7A6, LRCH1, PRXL2A, TTK, SGK3, PCNX4, GALK1, PRSS41, PKP2, MFSD1, RASAL1, SPRED2, HES3, CLDN24,
MAP7, MIRLET7I, RFESD, SETD3, LARP7, DMRT2, NET1, C8orf44-SGK3, SMIM12, FBXL15, PMEPA1, TOP2A, MIR7-3HG, MAML3, MIR554, KHK, TXNDC9, ADAMTS9-AS2, PFKM, RTN4RL1, MC1R, MIR4638, ANXA4, NAMPT, C2CD4D,
DNAJC2, SEMA3B, SLC9A8, LYRM1, PLK2, DDIAS, SAPCD2, PGD, NR2C2, TMEM102, ROPN1B, RBM14, SNX11, CELF6, RNF168, RUSC1-AS1, ZNF786, H3-3B, KIAA1586, MRPL39, HYPK, NUP37, FNDC8, AKAP1, TMEM205,
TSFM, FAAP24, CSRNP1, SSX2IP, IFT43, ENC1, NANP, MKLN1, TRAPPC8, GSTCD, SYT17, TYW2, ACAP2, ASNS, UBE2B, ATRAID, SNORA61, BEND5, KIAA0753, ANKRD9, SLC18B1, AASDH, SULT2B1, DSCAM-AS1, CPNE3,
FRMD8, DBF4, OVOL2, AP2B1, CFAP61, PROSER1, TNPO3, FAM149B1, RASEF, KPNA2, TXN, MIR3191, NR1D2, SMARCA1, PRORP, SLC25A24, ITFG2, FIS1, RTN4, NBN, ECH1, TP53I3, NMRAL1, STX6, TMEM242,
ABCB8, KLHL12, ZFX, CST6, RAD51L3-RFFL, SNORA84, LOC283335, PCYT1A, P4HTM, ATP2A3, DHRS13, NIPSNAP1, VAMP2, CALM2, KCTD5, TMEM43, ZBTB11, RPL29, MIR4513, LTBP1, ATPSCKMT, ATAD2B, TMPRSS11F, TRMT11, EXOSC4,
TMT1B, DSTN, BASP1-AS1, PIEZO1, NHP2, IARS1, NUDT6, PKP1, SLC27A2, RNF19A, ENTPD5, ANKRD34A, MPHOSPH10, SERPINA3, GREB1, PRPF18, ZNF789, ASIC3, NIBAN2, TTC31, TSC22D3, CCN5, MIR661, LOC100507250, DHRS3,
MRPL12, ZC3H4, DRC8, DNAJC27, KXD1, CFAP418, WDR83OS, SLC39A3, HOXA5, ARPC5, SEMA6A, THEM6, MRPL30, ZNF860, SLC25A32, PYCR3, SCARNA2, NDUFAF1, NEIL3, AP4B1, OXSR1, NDUFS3, VIRMA, JDP2, POM121L2,
DHRS7, PGR, VSIG10, HSP90AA1, NDUFA13, TRUB2, USP30, LARS1, STX16, WDR93, SLC25A51, KTN1, PPP1R26, COIL, OAZ3, TIAL1, SPTSSB, SLC25A40, TBC1D9, RAB3D, CALB1, SDR39U1, BRCA2, L1CAM, PTTG1IP,
FGFR1OP2, MIR1224, RHOBTB2, MAP3K5, YTHDF2, SHLD2, HSP90AB1, OSR2, MS4A7, RIMOC1, ITGA3, RABGAP1L, CDC25C, PPFIA3, ABHD12, IRF3, PTEN, MICOS10, MIER1, TARS2, CCNL1, RAD23B, FBXL13, ANKRD1, INSM2,
CFAP276, C1QTNF6, STAT1, B3GNT2, SRSF4, RND3, NDUFAF4, LRR1, CTCF, ZSCAN2, ACP3, SYPL1, AMD1, FAM234A, RIPK2, ZBTB7B, STC2, ZNF696, LOC81691, JKAMP, FLJ42393, VTCN1, RUVBL2, FBP1, APBB2,
KIF23, BFAR, UGP2, CARS2, GLRX2, ANO8, CCT8, INSIG1, NECAP2, LOC100132356, ZNF211, MAPK3, SAP30BP, ZNF3, MTRFR, TAF1A, SHPK, SERINC4, MIS18BP1, HMOX2, TTF2, DGKE, MTDH, SLX9, NAPA,
UTP25, HIGD2B, GNPAT, E2F6, ANKRD39, NRGN, MIR345, BFSP1, RBBP8NL, ORC2, DDAH2, FXN, RRS1, ZNF362, KBTBD4, GRM2, RPL4, HNRNPDL, TNFRSF21, TRIM59, SLC25A30, SPPL2A, ATP9A, KIF11, COPS3,
P4HA1, BBOF1, DDB2, PSEN2, UBALD2, GCH1, LRTOMT, PAN3-AS1, TPR, NPPB, PCDH12, ATP1B1, TMEM184A, MED23, ACTN1, SH3RF2, B3GAT3, ZNF282, SLC25A45, IL1RN, ESCO2, SIN3A, ODR4, VSTM2A, THRB,
BCAR1, DPY19L4, COX7A2, RPL5, ULBP1, MAPDA, CLIP1, CLCF1, AVPI1, NSUN3, POLR3A, ADGRE5, FXR1, ERN2, ATL3, MIR203B, TBC1D31, PFAS, MORF4L1, REXO4, HOXB4, HID1, EHD4, HNRNPF, SNORD50B,
BCL2L2, F7, COQ4, CGN, TMEM181, HARS1, MAX, PARP16, HIBADH, VIM, CCDC174, CSNK1G1, OSGIN1, LOC256880, MPV17, KLF4, NUDT19, SNHG4, SPATA2, CENPP, GADD45G, C11orf68, RDH11, IL24, MESP1,
MEPCE, PPP6R3, FGF12, ZBTB45, CKAP2L, SLCO3A1, ZNF572, CD55, GADD45A, COLEC12, SLC22A5, H4C3, HSPB1, MDH1, KIF2C, BAZ2A, THBD, RHOF, ZBTB10, MUC5B, ZG16, LIX1L, CTBP2, GABPB2, TMPRSS13,
RBL2, SEMA3C, FMC1, JUND, FNDC3B, NXNL2, MTX3, TCHP, PTGR2, ABT1, ZNF768, MAD2L1, ZNF430, KRT80, UBA52, ITGB1, KNSTRN, STRN3, STARD10, GATAD1, AIF1L, VPS13B, TMED9, SEC24B-AS1, CEP55,
PCK2, LINC00313, DDIT3, TTC21B, ANKIB1, ALDH6A1, ANKEF1, MALL, PABPC1L, LSM14B, PDCL, CD276, H2BC26, RFX5, MTIF3, DNAI4, TRIM52, RWDD1, ZNF234, H3C12, PLK4, NKAP, EBPL, SLC20A1, RAB14,
MEF2D, TFAP2A, ISY1, SHISA9, FOSL2, SGMS2, ADCK1, CT62, CCP110, PARD6B, KLHL20, PRDX1, IQCK, AK9, HOMEZ, MAN2C1, GBA1, TFF1, CYB561, LONP2, ANKRD2, ABHD14A, CEBPB, PEMT, NDUFC2,
DHX34, TFF3, CEP89, KMT2E, MIR4429, KEAP1, MDM2, INPP5K, FBXO22, LINC00482, CNPY2, SNORA80B, CNST, JAK2, UQCRC2, ZNF839, MIPOL1, GPAT3, PAFAH2, ID1, KCNH6, EIF4A2, FHOD1, GTSF1L, FIBP,
CRELD1, MRPL42, USP15, SLF2, FNBP1L, DDIT4, PIP4P2, SRRM3, FAM217B, RBM28, ACTR10, BCL11B, MACC1, KIF20B, EXO1, SKIC8, TRIQK, COX15, EAPP, TOMM40, PSME3, GPRC5A, GINM1, PDS5B, DEPDC1B,
NSUN7, TLE1, SIAH2, DDX21, PDCD10, PRDM1, PGAM5, CDS1, MRPL58, STEAP4, CNOT2, CYSRT1, CCDC69, S100A4, AKR1B15, HEXIM1, TMEM14B, MIR4251, PPDPF, MAP2K1, PDP1, SLC39A6, KLHL36, TSC22D2, CREB3L4,
WDR36, TNIK, PPP1CB, GTF3C6, UNC5B, GLUD1, COQ8B, CCDC59, GINS1, RPS11, IRAG1-AS1, EEF1AKMT3, MAN1A2, NACA4P, NHEJ1, RAC3, NFAT5, SLC38A1, SNORD76, POLR3E, SLC25A29, RTL9, SMIM13, OSGIN2, RBM33,
TLCD1, TMEM105, ERCC4, NFATC2

Gene set: HDAC2_MCF-7_hg19_2
